Organism: Homo sapiens
Source: Enrichr library Rummagene signatures
Set type: gene sets mined from supplementary tables of open-access papers
Resource: https://rummagene.com/

Labelled down (486):
MYO1B, ENPEP, LDLR, GCKR, ETS2, SLC7A2, CTBS, CYP2J2, PHLDA1, ADAMTSL2, RIDA, CD160, PGM1, SERPING1, CYP2C19, CXCL3, ANGPTL4, NOAZFP, CFI, TUT7, DUSP6, UBL3, GCDH, GPHN, PEMT,
EPHX2, ERLIN1, GGT5, COBLL1, SOCS2, CDC14B, OAT, LYVE1, MSRA, NOCT, PIK3R1, CYP2C9, PLAC8, DCXR, GCH1, HK3, LIFR, CRHBP, FOS, GOT1, MT1X, KLKB1, GAMT, GNAO1, AKR1D1,
HAMP, RNASE4, DBH, FOXO1, DUSP1, DACH1, VIPR1, PRSS8, RBP4, IL18R1, MTHFS, F12, ECHDC2, SPRY2, AFM, RETREG1, PHGDH, SORL1, GNMT, AGXT, CTSB, ALPL, PLG, PTMS, PINK1,
MASP2, IL13RA2, CYP39A1, BCKDHA, ABCA6, ADRA1B, GLS2, RCAN1, ST3GAL6, LCAT, CSAD, CTH, ACSL1, PROS1, AHSG, PZP, GPM6A, EYA2, CFP, AGTR1, ALAD, KHK, CISH, ADAMTSL3, SRPX,
GCHFR, CXCL1, LECT2, PMPCA, PSAT1, BCHE, CLEC1B, C8A, NAAA, ADH1C, HPGD, ACSM3, SLC37A4, MTERF1, PLPP3, LILRB1, IFITM1, APOC4, LPIN2, FEZ1, STEAP3, TACSTD2, TAPT1, SLCO1B7, LRAT,
AGL, HADH, TMPRSS2, TCIM, DUSP10, CYP26A1, AZGP1, GRHPR, PCCA, FAM149A, SFRP5, GADD45B, PROC, KCNMA1, SEC62, RCL1, PTGS2, BMP1, DNAJC12, ABCA8, ALDH1B1, PDE7B, CHST7, PCK2, FGA,
ACADSB, ABHD6, SKAP1, ASGR1, FCN2, GPD1, STAB2, EGR1, OLFML3, HABP2, FAM13A, KCNJ8, SPAG7, RIPK4, FNDC4, SLC19A3, NR3C2, SMIM14, LHPP, CNGA1, FBP1, AMBP, PLIN2, GABARAPL3, CD209,
SERPINF2, CD14, APOF, SLC22A1, CYFIP2, CDA, APCS, RNF125, SLC6A12, CCDC25, F9, CBR4, ID1, IGFBP1, CCL23, CRYL1, SLC4A4, GRAMD1C, SLC27A2, DIP2C, TDO2, UGP2, BDH2, SERPINA10, MACROD1,
CBS, LILRA1, ATF3, ESR1, ACADL, CD302, LILRA2, FCN1, DCN, CAPN3, C1RL, PCYOX1, FYN, GLUD2, SMAD6, CPEB3, SLCO1B3, STOM, LHX2, BMX, STARD5, NAT1, TRIB1, HPX, TMEM45A,
SRD5A1, AKR7A3, COLEC11, KLF11, GPT, IGFALS, BHMT2, HGFAC, CYP3A43, SLC10A1, KBTBD11, ADRA1A, NNMT, PGM5, ARHGAP10, ZGPAT, ACADM, IQGAP2, CXCL12, FCGRT, CA2, AVPI1, C5, OXT, GADD45G,
PRODH2, MPDU1, PCK1, MS4A6A, LY6E, ASGR2, IVD, PBLD, HSD17B2, MT2A, SLC6A16, ANXA10, ACAT1, FAXDC2, RDH5, OGDHL, GABARAPL1, EFNB3, RAB17, SPG7, CCT6B, TEK, FXN, IGF1, KMO,
FXYD1, COMT, ALDH9A1, B3GAT1, LILRB2, MASP1, SHBG, SLC25A15, LILRA5, ZFP36, AXL, SRD5A2, A2M, CYP2C18, SLC17A2, ALDH5A1, FGB, PLSCR4, ITIH4, RNF130, NDRG2, MYOM2, KLF9, CHST4, EPHA2,
PLAAT3, PPARGC1A, IGFBP4, NAT2, SLC39A14, AR, HYAL1, DHRS1, ADK, CYP4A22, CEBPD, C9, FAH, LILRB5, ADGRG6, DBT, RHOB, CYP1A2, ALDH4A1, EPB41L4B, TMBIM6, RBP1, ACBD4, LIPC, AKR7L,
NSUN6, MPDZ, FETUB, CYP1A1, EGR2, VNN1, ANO1, PVALB, ADH1A, JUNB, GSPT2, THOP1, IL1RAP, CYP3A5, PDK4, F2, SHPK, ANKRD55, DPT, SEC24B, IFITM3, MOGAT2, ECM1, MARCO, CPS1,
SERPINE1, F11, RAMP3, TFR2, CPT2, ACO1, GNE, RDH16, SULT2A1, SARDH, SLC27A5, P3H2, FGG, CXCL2, XDH, KCNN2, SIGIRR, HMGCL, SLC16A2, MBL2, TAT, SDS, STAB1, SLC31A1, LYRM1,
SLC38A2, HAO1, TPMT, MAP2K1, HAAO, LILRA4, ACSM5, C8B, FTCD, ACAA1, CYP2E1, AKR7A2, MAN1C1, HRG, ABAT, PAPSS2, SC5D, MTHFD1, GSTZ1, ASPA, MGMT, SFRP1, ENO3, MAT1A, PON1,
NDST3, SLCO1B1, MTTP, GCGR, PROM1, CPED1, LILRA6, HAO2, SERPINA5, COLEC10, CCN1, CYP4A11, P2RY13, KCNJ16, MS4A6E, NR1I2, SAA4, ALDH8A1, GYS2, SLC38A4, FOSB, QDPR, C7, MMUT, SORBS2,
BCKDHB, PDE2A, PROZ, BBOX1, N4BP2L1, GREM2, ACACB, GLYAT, MPC1, ANGPTL3, C1R, PTH1R, CCL15, AMHR2, NCOR1, PAH, G6PC1, GHR, FERMT2, RGN, TENT5A, DNALI1, CPN1, DNASE1L3, ETFDH,
CAMK2B, CDO1, HEBP1, CDC14C, IFNAR1, ACADS, GLUD1, IRF8, LILRA3, ITIH1, C6, PPP1R1A, ASS1, CD1D, HEXIM1, SIK1, MFAP4, SPP2, SLC16A4, C1QTNF1, PAMR1, NR4A2, HDAC6, DHODH, TTC38,
RND3, CYP4F3, SLC17A1, ADH1B, HLF, CXCL14, NTF3, PXMP2, CD4, FAAH, CD81

Set: PMC5073891-12885 2016 2851 MOESM5 ESM.xlsx-Down-regulated genes-Symbol
Study: PMC5073891
